dorsomedial part of VMH
Mus musculus, Enrichr library Allen Brain Atlas

Set type: genes expressed above or below the brain average in a brain structure
Resource: http://www.brain-map.org/

Up-regulated or higher (301):
Trip4, Galns, Mcfd2, Kiss1r, Spint2, Cnga4, Mcm3ap, Gstz1, Stmn4, Lsm14a, Reg4, Nlrp5, Calcr, Gpr50, Peg10, C11ORF91, Ripply3, Pak3, Dnajc16, Adgrl2, Sell, Phkb, Fam193a, Lgals8, TAS2R40,
Ddx39b, Dpp6, Usp24, Tac2, Fzd5, Pcdhgc3, Neu3, Rpn1, Gprasp1, Slamf1, Rbbp6, Gtf2i, Pou5f2, Gpld1, Gpr101, Dio2, C8ORF37, Dok2, Mrgprx2, Rrp12, Aldh16a1, Esr1, Grhl2, C14ORF119, Blcap,
Elof1, Wnt5a, Id4, Gpr85, Plxnc1, Il13ra1, Nop56, Mapk15, Otp, Myd88, Psmb4, Nol3, Rpp21, Klhl10, Akr1b10, Hes7, Grap2, Gpr171, Popdc1, Tm7sf3, Surf4, Tra2b, Spata24, Stxbp2, Rab9b,
Gal, Dpm3, Rhbdd2, Sgpp1, Gtf2h2, Gpc4, Dcxr, Rpn2, Ddx19b, Rtl5, SULT1C3, Lca5, Aimp2, Idh2, Sptlc3, Fbxo10, Fhl1, Tfcp2, S100pbp, Gnb2, Anxa10, Brd3, C17ORF80, Samsn1, Plagl1,
Mkln1, Vim, Six1, Psma8, Golga5, Hdac6, C2ORF49, Cd300ld, Get1, Ascl2, Senp7, Cbx5, Ms4a8a, Asb6, Crabp1, Pcsk1, Pmch, Dync2h1, CTSV, Aadac, Cartpt, Nr0b1, Ankmy2, Zmym3, Plin5,
Ccdc78, Tmem176b, Tm4sf20, Prpsap1, Prkcsh, Plscr3, Rps6ka2, Gca, Plin1, Ramp1, Pomc, Pyroxd2, Hnrnpd, Anks6, Wfdc8, Cd8b1, Ormdl3, Pkd1l1, Aldh4a1, Erp29, Marchf7, Efna5, Cnn2, Atoh1, Tcl1,
Rcn1, Ddx55, Kcnk2, Tnpo1, Adamts12, Sav1, Cacna2d1, Glipr1l2, Gnai2, Ntf5, Plxna3, Magel2, Spcs2, Lancl1, Agrp, Vat1, Ctss, N4bp1, Rpl35a, Zmym4, Glp1r, Camsap1, Pitpnm1, Slit2, Cep120,
Nr5a1, Rpl10, Cd44, P3h3, Trim28, Kcna5, Stab1, Cnr2, Prmt2, Tbrg4, Hnf4a, Ghrh, Fezf1, Wdr46, Atp13a4, Scarb1, Maoa, Tmem176a, Kiss1, Zfp346, Rabl2, Rnh1, Cited1, Ets2, LOC728392,
Erp44, Fgfr3, Mboat7, Gpx3, Tmem35a, Fscn2, Hook3, Gdpd2, Nlrc4, Mov10, Hspa13, Prpf3, Mob3a, Thsd1, Lrrc42, Mesd, Odad4, Fkbp6, Gtf3c2, Adamts1, Asb4, Sft2d2, Zp3, Pusl1, Wsb1,
Tshr, Ngb, Cdhr2, Sox11, Ovgp1, Bbs10, Coq8b, Isl1, Slc5a11, Pcsk1n, Naa20, Rps12, Poldip3, Rccd1, Arhgap36, Cxcl10, Washc4, Ddx39a, Foxb1, Ccn4, Nubp2, Ddx5, Slc33a1, Retn, Mycbpap,
Amigo2, Masp2, Btg3, Mlc1, Lonrf3, Ppox, Nkain4, SERPINA3, Adcy6, Cln3, Rpl5, Cul7, Gsx1, Mcrip2, Donson, Cdh2, C10ORF54, Gpc3, Kmt5c, Ssr1, Bcl2l14, N4bp2l1, Mycbp, Trappc5, Chrm5,
Prkd3, Tmed4, Cdx2, Esyt3, Rreb1, Sdc2, Ints8, Gpr149, Gatc, Tars1, Il4, Dlx1, Setdb2, Itih3, Txnip, Gtf2h1, Rps6ka6, Traip, Dnajc11, Cdh4, Ccnb1, Disp3, Vwa3a, Tmem9, Sec61a2,
Crtc3

Down-regulated or lower (300):
Ankrd34c, C14ORF2, Kcnk6, Esf1, C15ORF61, Fkbp8, Ddx46, Klhl38, Hnrnph2, Shb, Stat2, Atg9a, Shcbp1, Slc25a31, Cdyl, Recql, Map1lc3a, Parp2, Pde4b, Naa50, Ccdc134, Sfmbt2, Dact1, Rab2b, Lrrc20,
Gcdh, KIAA1217, Pax1, Tmtc2, Ankrd40, Zfp212, Fgfbp3, C7ORF55, Mybl2, PTPN20B, Stxbp4, Fbxw7, Ttc36, Wdr36, Fam131b, Gipc2, Sftpd, Slc44a1, Slc25a13, Fitm2, Kif27, Gpatch8, Eif5a2, Clip1, Snx7,
Atf7ip2, Tbl1xr1, Gls2, Sgk2, Plch1, Heatr3, Tmem151b, Haao, Exph5, Cnmd, Tmed7, Tax1bp3, Slc35c1, Zbtb42, Tfip11, Trnau1ap, UQCRHL, Uts2r, Lpin3, Fut2, Ltb, Cxxc5, Cd207, Slc46a2, Syt7,
Ube2b, Zcwpw2, Tln2, Mecom, Acox2, Trim14, Klf13, Orc1, Rnf43, Aoc3, Krt16, Cux2, Rapgef3, ZNF707, C1ORF210, Gpd1, Furin, Mettl15, Foxi2, Pfkfb1, Borcs8, Eef1akmt2, Fam135a, Ppp1cb, C16ORF74,
Rbm28, Slc50a1, Pxmp4, Scn4b, Rassf5, Rnd1, Sgca, Pphln1, Sec14l3, Pin4, Clmn, Cyp1a2, Bag5, Irak3, Jmjd4, Tmem88, Fmo2, Dnai7, Apol8, Wdr89, Prpf40b, Kcnc3, Ckm, Dhx38, Mmp10,
Pmel, Cdh19, Bcl2l15, Hfe, Tmem17, Lamc3, Klk8, Krt32, Arb2a, Plaa, Inpp5j, Pkp4, C17ORF64, Reep1, B4galnt3, Gpr160, Cd53, Lama5, CYHR1, Diaph3, Plau, Lipf, Krt71, Carf, Cxcr6,
Cd40lg, Myl1, Pofut1, Ppp1r14a, Zyx, Pard6a, Diras2, Klrg1, Cdcp1, Cpa2, Cbr4, Nudt22, Tmem185a, Fndc5, Atp2c1, Zbtb7b, Cad, Hapln2, Yrdc, Slc30a8, Lgi2, Gprc5a, Txndc8, Tmem139, Slc26a9,
Lrig2, Tmed5, Polr1b, Vgll3, Exoc3l, Eid2, Slc7a13, Tmem177, C11ORF88, Dcp2, Pkd1l3, Kcnj11, Pcdhb3, Chrna5, Flt4, Trim54, Gdf2, Gpatch2, Mab21l3, Ptcd3, Prss35, Klrd1, Mutyh, St3gal6, Rapgef2,
Rrp1b, Psca, Cd22, LOC100132146, Ccdc85b, Ttc39b, Pip4k2a, Mgst3, Fbxl20, Samm50, Kcna6, Ccdc14, C6ORF163, Coro6, Ebag9, Nol8, Dhps, Pin1, Sgms2, Porcn, Atg4c, LOC100129520, Zwilch, Pi15, Gcnt3,
Sirt1, Ppp1r14d, Ift20, Tab3, Cdv3, Ntrk1, Pabpc1l, Rab38, Pgghg, Fbxw9, Sycp3, Col14a1, Pacrg, Ndufaf4, Dusp23, Tuft1, Sap30l, Rhobtb1, Spire2, Sf3b5, Polr1e, C4ORF36, Tcap, Stk10, Etv1,
Insr, ZNF688, Ankle1, Vwc2l, Krt222, Fmo3, Gmppb, ZNF606, Clgn, Mindy3, Sun2, Ms4a1, Nrn1, Map3k13, Myo1d, Casz1, Ddx28, Mark2, Chst14, Prpf4b, Ccdc102a, Slc13a4, Dennd1c, Cacng3, Rsl24d1,
Hoxd12, Igf1r, Scn1a, Gtpbp3, Diaph1, Lrrc39, Smc4, Tusc1, Nudt19, Cpeb3, Piga, Heg1, Taok3, Gk, Prr16, Gapdhs, C1ORF192, Nlrp6, Nln, Lrrc8e, Trmt2b, Nod2, Rab37, Eif4e, Nek6
